HP_ABNORMAL_PERIUNGUAL_MORPHOLOGY
Homo sapiens, MSigDB 2026.2.Hs, Human Phenotype Ontology

Abnormal periungual morphology. An abnormality of the region around the nails of the fingers or toes. [https://orcid.org/0000-0002-0736-9199]

Exact source: HP:0100803

Members (29):
- LAMB3 (laminin subunit beta 3)
- STING1 (stimulator of interferon response cGAMP interactor 1)
- IFNG (interferon gamma)
- WNK1 (WNK lysine deficient protein kinase 1)
- STAT3 (signal transducer and activator of transcription 3)
- ITPR3 (inositol 1,4,5-trisphosphate receptor type 3)
- RETREG1 (reticulophagy regulator 1)
- TREX1 (three prime repair exonuclease 1)
- CEBPE (CCAAT enhancer binding protein epsilon)
- FCGR2B (Fc gamma receptor IIb)
- SLC39A4 (solute carrier family 39 member 4)
- FCGR2A (Fc gamma receptor IIa)
- TSC1 (TSC complex subunit 1)
- MBTPS2 (membrane bound transcription factor peptidase, site 2)
- LAMC2 (laminin subunit gamma 2)
- LAMA3 (laminin subunit alpha 3)
- ADAM17 (ADAM metallopeptidase domain 17)
- KRT17 (keratin 17)
- NSDHL (NAD(P) dependent 3-beta-hydroxysteroid dehydrogenase NSDHL)
- KIF1A (kinesin family member 1A)
- KRT16 (keratin 16)
- SCN9A (sodium voltage-gated channel alpha subunit 9)
- NFKB2 (nuclear factor kappa B subunit 2)
- KRT6B (keratin 6B)
- BLM (BLM RecQ like helicase)
- KRT6A (keratin 6A)
- DNASE1 (deoxyribonuclease 1)
- TSC2 (TSC complex subunit 2)
- MBTPS1 (membrane bound transcription factor peptidase, site 1)
